# endogenous lipid antigen binding

Organism: Bos taurus
Source: Gene Ontology annotations
Aspect: molecular function
Evidence codes: IBA biological aspect of ancestor

Binding to an endogenous cellular lipid antigen.

Genes annotated directly: enables, IBA (5):
- CD1A (CD1a molecule)
- CD1B5 (T-cell surface glycoprotein CD1b-1-like)
- CD1D (CD1D antigen, d polypeptide)
- CD1E (CD1e molecule)
- G3X693

Identifier: GO:0030883
Parent terms: is a lipid antigen binding
